Gene set: RNA Polymerase I Promoter Clearance R-HSA-73854
Species: Homo sapiens
Database: Enrichr library Reactome 2022
Set type: genes taking part in a curated pathway
Resource: https://reactome.org/download-data

Genes (78):
- CBX3 (chromobox 3)
- CCNH (cyclin H)
- CDK7 (cyclin dependent kinase 7)
- CHD3 (chromodomain helicase DNA binding protein 3)
- CHD4 (chromodomain helicase DNA binding protein 4)
- DPEP2 (dipeptidase 2)
- DPEP3 (dipeptidase 3)
- EHMT2 (euchromatic histone lysine methyltransferase 2)
- ERCC2 (ERCC excision repair 2, TFIIH core complex helicase subunit)
- ERCC3 (ERCC excision repair 3, TFIIH core complex helicase subunit)
- ERCC6 (ERCC excision repair 6, chromatin remodeling factor)
- GATAD2A (GATA zinc finger domain containing 2A)
- GATAD2B (GATA zinc finger domain containing 2B)
- GTF2H1 (general transcription factor IIH subunit 1)
- GTF2H2 (general transcription factor IIH subunit 2)
- GTF2H3 (general transcription factor IIH subunit 3)
- GTF2H4 (general transcription factor IIH subunit 4)
- GTF2H5 (general transcription factor IIH subunit 5)
- H2AB1 (H2A.B variant histone 1)
- H2AC14 (H2A clustered histone 14)
- H2AC19 (H2A clustered histone 19)
- H2AC20 (H2A clustered histone 20)
- H2AC4 (H2A clustered histone 4)
- H2AC6 (H2A clustered histone 6)
- H2AC7 (H2A clustered histone 7)
- H2AJ (H2A.J histone)
- H2AX (H2A.X variant histone)
- H2AZ1 (H2A.Z variant histone 1)
- H2AZ2 (H2A.Z variant histone 2)
- H2BC1 (H2B clustered histone 1)
- H2BC11 (H2B clustered histone 11)
- H2BC12 (H2B clustered histone 12)
- H2BC12L (H2B clustered histone 12 like)
- H2BC13 (H2B clustered histone 13)
- H2BC14 (H2B clustered histone 14)
- H2BC15 (H2B clustered histone 15)
- H2BC17 (H2B clustered histone 17)
- H2BC21 (H2B clustered histone 21)
- H2BC26 (H2B clustered histone 26)
- H2BC3 (H2B clustered histone 3)
- H2BC4 (H2B clustered histone 4)
- H2BC5 (H2B clustered histone 5)
- H2BC9 (H2B clustered histone 9)
- H3-3B (H3.3 histone B)
- H3C13 (H3 clustered histone 13)
- H3C7 (H3 clustered histone 7)
- H4C15 (H4 clustered histone 15)
- HDAC1 (histone deacetylase 1)
- HDAC2 (histone deacetylase 2)
- KAT2A (lysine acetyltransferase 2A)
- KAT2B (lysine acetyltransferase 2B)
- MAPK3 (mitogen-activated protein kinase 3)
- MNAT1 (MNAT1 component of CDK activating kinase)
- MTA1 (metastasis associated 1)
- MTA2 (metastasis associated 1 family member 2)
- MTA3 (metastasis associated 1 family member 3)
- POLR1A (RNA polymerase I subunit A)
- POLR1B (RNA polymerase I subunit B)
- POLR1D (RNA polymerase I and III subunit D)
- POLR1E (RNA polymerase I subunit E)
- POLR1F (RNA polymerase I subunit F)
- POLR1G (RNA polymerase I subunit G)
- POLR1H (RNA polymerase I subunit H)
- POLR2E (RNA polymerase II, I and III subunit E)
- POLR2F (RNA polymerase II, I and III subunit F)
- POLR2H (RNA polymerase II, I and III subunit H)
- POLR2K (RNA polymerase II, I and III subunit K)
- POLR2L (RNA polymerase II, I and III subunit L)
- RBBP4 (RB binding protein 4, chromatin remodeling factor)
- RBBP7 (RB binding protein 7, chromatin remodeling factor)
- RRN3 (RNA polymerase I transcription factor RRN3)
- TAF1A (TATA-box binding protein associated factor, RNA polymerase I subunit A)
- TAF1B (TATA-box binding protein associated factor, RNA polymerase I subunit B)
- TAF1C (TATA-box binding protein associated factor, RNA polymerase I subunit C)
- TAF1D (TATA-box binding protein associated factor, RNA polymerase I subunit D)
- TBP (TATA-box binding protein)
- TTF1 (transcription termination factor 1)
- UBTF (upstream binding transcription factor)
